Transcription factor: SIM2 (SIM bHLH transcription factor 2)
Species: Homo sapiens
Database: ChEA3 tissue library, fibroblast
Content: genes co-expressed with the factor in samples of this tissue

Co-expressed genes (300):
RP11-341N2.5, PPATP1, RPL31P12, SMIM31, PRDM7, RP11-90H3.1, ZNF791, NELFA, INSL4, PCSK2, RPL34P31, ELMOD1, NUDT17, CTRC, FBXO16, MCM8, CTD-2651B20.5, SYCE1L, RNF212, RP11-1016B18.1, ATF7IP2, ARID4A, RPL10P5, CES4A, FAM229A,
AC026248.1, TNFRSF1B, TFAP4, FNBP1P1, AF111168.1, XDH, CYP4F8, MAP1LC3C, IGHVII-28-2, ZNF114, FBXO25, PRPF4, BBIP1, SEC14L6, ZDHHC4, ILDR1, FLT3LG, FAM27D1, RFFL, RFX4, RGS10, MXD4, ENY2, GRIN3B, BNIPL,
CDHR4, CHST12, RP11-157L3.11, TTPA, MS4A10, FLJ42102, DBR1, RP11-497H16.7, ATP1A4, LEKR1, LILRB1, SIPA1L2, GDPD1, PLA2G4D, VWA5B1, TRHDE, RHOF, SDS, SLC2A5, NFIA, ZNF90, RP11-791G16.2, FKTN, FFAR4, TRPM1,
CTB-167G5.6, DNAH3, ANKRD13C, TRIM73, B3GNT6, SOX7, AL136097.1, LY9, IREB2, CSNK1G1, ANAPC16, CCDC162P, HECW1, FCAR, ZIM3, CXorf38, CCT6A2P, PCDHA5, CTD-3088G3.8, CEP68, TBX6, SPATA6L, ABC7-42404400C24.1, ZNF124, HMGXB3,
SLC15A1, HPS1, ADPRS, SIGLEC8, POLL, RYR3, QSER1, LRRC37A5P, NLRP12, RCSD1, RP11-234A1.1, SGSM1, NLRC3, SULT1C4, AL023806.1, TRIM58, CACNA1G, RP11-864N7.2, RP11-365F18.3, SLC33A1, NAALADL2, CCR4, ZNF567, RNF125, COX7C,
PAG1, PDE7B, RASL10B, LDHAL6CP, CD84, TLCD4, RP11-270M14.1, C10orf67, TLCD2, BASP1, NWD1, CEACAM8, TLCD3B, ANKEF1, HLA-DPB1, AC111200.2, TECPR1, SOX6, SCNN1A, CYP4F3, MOV10L1, GTF2IP1, CYP1A2, AK9, CAMK1D,
PIGR, FUT1, MSANTD1, ZNRF1, CACNG8, INO80D, FAM86B3P, TRAF5, CATSPERG, UNC13C, DHX36, ZSCAN22, DMAC2L, NEIL1, SLC67A2, IKZF3, HADH, EPHA10, COQ6, CORIN, DNASE1L3, RIMS2, IDH3A, AC000095.12, ZNF154,
RP11-730A19.5, MTAP, ALDH1L1, RP1-283E3.4, SPAG7, HUNK, ZNF257, DIS3L2, LRRC1, SLC19A3, PIGK, CSMD3, IZUMO2, RSPH9, RP11-762H8.2, NBPF25P, INAVA, ZCCHC10, FAM227A, CCDC77, ITGB6, ZNF716, RTN4, PIPOX, DOCK8,
SYT5, MPP4, SH3RF2, SLC52A1, MRPL48, RPL34, KRAS, FAM74A4, LINS1, ZNF20, AP005901.1, SACK1F, GPR65, KIR3DX1, PCDHGA6, AMD1P4, CABP7, ASPA, TOR1AIP2, PPP1R10, NAP1L6P, CACNB2, ZNF696, ZNF556, POLE,
ZNF674, RO60, ZNF799, ZNF682, PPARGC1B, MAP3K13, FAM117A, PKNOX1, LAIR1, PRKAR2A, RPL23, TRIM7, ABHD18, CYP3A43, GK5, KCNJ5, OTUD4, FBXO27, HAUS8, USP42, MINAR2, STX16, SLC60A1, STAU2, ZNF99,
EIF2AK1, RGMA, TMPRSS4, AC129778.2, CTD-2521M24.4, RP11-111M22.2, ZBTB21, PPP3CA, KCTD19, OTUB1, CD200, ZNF573, TMEM145, TMEM40, CEP41, POLR2J2, SLC19A4P, ITK, POLQ, TIRAP, MAGI3, USP14, CPM, FRMPD1, HOPX,
ZNF876P, TSLIG3C, ACP6, RP11-390M11.1, DHODH, INPP5B, POTEI, CARM1LP, NPAP1P2, CYP2B7P, CHST6, SVOP, CRLF3, CCNI2, CCNI, HLA-DOA, ACBD6, CA5A, LINC02210, TOMM7, RP11-461G12.2, KLF8, CHEK1, DOP1B, METTL2B
